# intraciliary anterograde transport

Organism: Homo sapiens
Source: Harmonizome dataset GO Biological Process Annotations 2025
Set type: biological process
Association: gene-biological process associations from curated gene annotations
Measurement: association by literature curation

The directed movement of large protein complexes along microtubules from the cell body toward the tip of a cilium (also called flagellum), mediated by motor proteins. (Gene Ontology, GO_0035720)

Genes (18):
CILK1, IFT122, IFT172, IFT20, IFT22, IFT25, IFT27, IFT38, IFT46, IFT52, IFT54, IFT56, IFT57, IFT70B, IFT74, IFT80, IFT81, IFT88

Link: http://amigo.geneontology.org/amigo/term/GO:0035720
